Gene list: Appendix
Species: Homo sapiens
Database: Harmonizome dataset BioGPS Human Cell Type and Tissue Gene Expression Profiles
Description: A narrow blind tube usually about three or four inches (7.6 to 10.2 centimeters) long that extends from the cecum in the lower right-hand part of the abdomen, has much lymphoid wall tissue, normally communicates with the cavity of the cecum, and represents an atrophied terminal part of the cecum. (BRENDA Tissue and Enzyme Source Ontology, BTO_0000084)
Set type: cell type or tissue
Association: gene-cell type or tissue associations by differential expression of gene across cell types and tissues
Measurement: gene expression by microarray

High expression (1252):
LOC441204, FOXN2, TMEM242, ZNF510, CHRNA5, CHRNA9, LINC00312, HTR1F, EPS15L1, UGT2B17, ZNF702P, FSTL4, KCNJ14, PTPN9, SMG6, STAG3L4, HOXD11, OR1G1, LINC00472, NOCT, MAS1, RASSF9, CCDC30, TAF1B, NPY5R,
TRPC3, ZFY, CD207, H2AC16, LRRTM4, COLEC10, GRAMD1C, FMO6P, PEAK1, EFHC2, TNFRSF11A, GARNL3, MTHFD2L, ITGB8, FZD9, OR4A5, F8, ADAMTS20, CLCN5, BTN2A3P, BLTP3B, CENPI, SPAG1, PDE3A, RBMY2FP,
PARP11, NKAPD1, ADGRF1, ANKRD55, MYL6, VN1R1, LOC51145, SEMA3A, MFSD6, DSEL, KDM4A, HOXA2, VPS53, MPP7, MAP1LC3C, RPL31, WDR87, POLDIP3, ANKRD26, KCNH1, OR4X1, OR4K17, TSBP1, ZNF197, HOXB9,
ADAM18, NANOG, ZKSCAN7, VIP, NIP7, OR7A5, GUCY1A1, LOC145678, HAUS5, ZNF480, ARMCX4, HESX1, NCKAP1, AGTR2, SOX21, IFT22, SMC5, CYP7A1, NAB1, CYRIB, CEP162, USP6, CATR1, S100A13, CYP24A1,
AGMAT, ARHGAP11A, SPICE1, GOLGA6A, SLC39A2, IFNA6, RARB, IFNA14, PRKAA2, MADCAM1, LINC00574, ADGRL4, PHOX2B, MCTP2, ATXN3L, LRRC37A3, CLEC4E, CDH12, LAIR2, GML, TNR, GP6, DPT, KRT2, HBBP1,
OR5I1, ZNF286A, RPS6KA6, ERN1, NIPSNAP3B, ZNF253, PROX1, IFNA17, ZNF214, TAT, BCO2, RBM34, ELAC1, HCRTR2, ABCB11, SBNO1, TAF9B, RET, OR52A1, SERPINB4, ADGRG2, MPZL2, MOGAT2, NPHS2, FABP4,
TFDP3, OLAH, KIR3DL1, RNASEH2B, HAS2, UTY, ZNF614, CWF19L1, CYREN, TASP1, MAGOH2P, NUF2, CDK12, ZNF202, NXPH3, UPK2, YIPF4, ZNF764, HELQ, ATF3, GDAP2, CYP7B1, RAB33B, REPS1, NIBAN1,
CCDC85C, MFSD11, ZNF304, LUZP1, CA5B, TMEM156, RBM48, COX16, UTP25, DSTNP2, CYP2U1, H4C6, SLC6A13, NR2C1, SNHG3, HNRNPA3P1, CDADC1, TFAP4, TLL1, OR52B4, BIVM, PHOX2A, SREK1IP1, ERAP1, KCTD20,
ZNF74, LOC100287590, STK38L, PCNP, MS4A12, PPP6R3, DCLRE1B, KNL1, PIK3R4, VWF, RERGL, PIP5K1A, SLC49A3, MON2, HGH1, CFD, TUBD1, MYO1C, FMO2, VPS37A, SLC17A4, TMOD2, BTC, ACTA2, SUV39H2,
FAM135A, TUT4, TCIM, PSG11, SCN11A, NIPAL1, LOC202181, TCP10L, RPE, ELF2, RNGTT, ASCL3, CD209, MAGIX, CDKN2A-AS1, CLDN5, GPD2, LIN7C, ZNF93, RECK, CEACAM7, CRIPT, DCAF16, CNOT4, PGGT1B,
KL, OR10H3, PTPRG, CCL11, KRTAP4-7, CD5L, FAR2, PDE3B, TCHH, DDI2, ALOXE3, SMR3A, MAB21L2, CPA3, AQP8, COL21A1, HTR2B, ZC4H2, GNAT2, GLYAT, SLC5A1, HABP2, PPM1E, THSD7A, GVINP1,
FMO4, BFSP1, STON1, MAGEB1, HAND1, ADH1B, DES, UGT2B15, FAM124B, ASB9, ZNF236, ANKRD40, APOL6, CCN6, NUP62CL, GEMIN8, CTAGE11P, TAAR3P, ZSCAN12, ADAMTS6, CCNP, MSR1, MRPS18C, KCNMA1, CENPQ,
CPLANE1, ASB8, SPART, IFNA7, TSEN15, FGF23, NOS1, BRAF, POLR3F, ABITRAM, LOC647070, STIL, PAFAH2, GABRA6, TEK, WWTR1, GPR27, BTBD18, CDNF, RBMS2, PGLYRP4, POLR1F, CYP2C9, RBP7, ZNF506,
OR52K1, HNF1A, DPH5, SERPINI2, DEPP1, CFAP68, SLC67A2, MAGI1, CSRP2, ITGA8, ITGA2, CYP26A1, ABHD18, ZEB1, TSPY1, CHORDC1, NPFFR1, ZNF606, TP53AIP1, NOTCH3, KRTAP4-4, VPS50, XIAP, ZFP2, MCAM,
TSLIG2, SP4, PHYHIPL, MAFF, DARS2, TRBC2, CSN2, CLDN18, FOSL2, USP27X, ZNF137P, CCL7, ZNF75D, IL22RA2, RRP8, SNX16, CYSLTR2, RAB11B, C10orf95, SEC22A, ZNF112, DDX6, ZNF587, SLC26A3, CZIB,
ARMCX1, C2CD3, PYY2, LRP6, RBM7, DMWD, RNF122, TTPA, OR2H2, ZBTB33, EVI5, CD1B, TXNL4B, NPAS3, SAXO6, SCN10A, PAPOLB, DGKG, MOB3B, DPY19L4, HDAC9, PPP4R3B, ZFP69, KIR3DX1, OLFML2A,
BBS7, CD5, TMEM18, SYNM, HOXC11, GEM, C12orf43, PCDH12, TMF1, COL10A1, ZNF329, ESD, RBM12B, ANGPTL3, CCNT2, DCBLD2, OGFRL1, TAAR2, SRD5A3, VTCN1, PUS7L, RGS5, ZFP37, SRFBP1, ERCC8,
ABI3BP, HAND2-AS1, SLC17A5, NKX6-1, SEMA6D, OPN1SW, FOXF2, TAF4B, RHPN1-AS1, SLC25A21, ADH1C, ADH1A, CILP, NR1I2, BMPR1B, MAGEA3, KCNJ15, SLC6A20, LOC100505650, KIR2DS3, CLCA1, FZD10, C1GALT1C1, GPR50, NR4A1,
RTL9, RIPPLY3, PZP, WDR73, GATC, KATNBL1, CEP41, NTN1, MYCT1, MYL5, CDH17, MAGEA5P, EGLN3, IPPK, HTR3A, KIR2DL5A, LOC1720, ZPR1P1, LMO1, KCNJ13, PDZRN4, ITGB3, CIC, CPN2, MYH11,
IL2, MYNN, N4BP2L2-IT2, ADM, CHRNB3, ANGPTL2, LIPJ, LATS1, GFM1, RERG, CHMP1B, AKR1D1, PLA2R1, SLC10A1, ZNF345, PRDM1, CYP2C19, TLL2, IL12B, CD1E, ITGA5, KLRA1P, WBP4, CDH19, LMOD1,
ARHGAP29, SIKE1, MTRF1L, PCDH11Y, RHNO1, RARRES2, TNMD, DKK2, SRPX, CXCL12, APOF, DSC1, SLC15A1, SPO11, RPL32, MMRN2, ANKRD6, ZNF43, AZI2, ROCK1, IFNA8, TIMM8A, LINC00260, CROT, N4BP3,
PSG9, SLC16A7, F2RL2, CEP152, UBE2D4, ART1, COA8, TRMT44, EN2, SLC14A2, SLC22A14, FEM1C, LARS1, NAT2, SOS2, LINC00597, ZFP64, MAN1A2, SEL1L, PRXL2B, OR7D4, LMAN1, PRSS53, RPGR, DLX6,
ZNF492, H3C12, TLK1, RALB, CYP1A2, PDE1C, CLDN1, FANCB, PPP1R12B, CDH8, WWOX, MGC4859, FAABTP, DPF3, FAM204A, RPGRIP1L, MFAP3, CDKL3, SLC4A7, KCNJ1, SEMG1, CLIP1, TRPC4, LAMC2, DUS4L,
ELAVL2, ALKBH1, DHX32, TIGD4, SYT12, GNG11, ALOX15, PLAT, FBXO8, CRHR2, SPRR2B, VCL, SPATS2, DOCK9, SLC2A11, ITIH5, DZANK1, ZNF680, PLN, RFPL2, OR1F2P, MMP19, NAA11, CARTPT, ZNF324B,
MPP3, VAT1, KRT33B, DENND5B, ATXN8OS, SLC22A3, GAL, CRY2, LOC257152, PCDHGA8, PARG, DDX42, MYOZ2, KIR2DL1, SANBR, TBC1D9B, PKD1L1-AS1, MTARC1, DDX60, RBM41, FBXL7, ZMYM6, CNR2, GNG4, NBR2,
LRIT1, RPL9, SSTR4, SEMA3C, PEX5L, THBS2, NXPE4, CXCL9, RNF125, CASQ2, BHMT, CC2D2B, SPAM1, MAK, MYOT, INHBC, LINC00869, KCNMB1, PIGO, ACTC1, XRCC4, CYP2A7, PYGO1, ZBBX, CD160,
FAM110B, PDGFRA, CCDC87, SLF1, DCT, NOVA2, ADAM32, PAPPA2, XKR8, MYOM1, TFCP2L1, ENPEP, ABCC6, ZNF117, RAD51, RPL39, CXCL10, JRKL, NOTCH4, ZNF200, ADRB2, GLRA2, USP53, GON4L, GABPB1-IT1,
ENOX2, LOC100131510, REM1, NAG18, GPR85, NOX1, TRO, SNRNP48, ATXN3, RS1, ITGA1, CAMKMT, RO60, C1orf56, PRO2012, OAS2, CLCF1, ZFR, NFYB, ZFX, SKI, FARSB, CSGALNACT2, SCAF4, TSPAN2,
RPL37, KIAA1143, OTOR, C1R, ZNF337, PHF14, CD83, SCLY, PAFAH1B2, MATN2, LUZP2, ACTG2, MYLK, KRTAP9-9, ZNF669, ZNF326, MAGEC1, CAV1, MMGT1, COL6A2, TMC7, H2BC14, SNX13, ALDOAP2, ZNF235,
ZCCHC4, CLCA3P, KIR2DS4, STYK1, OR10H1, PAH, LMO7, RBM26, TRIM48, PDGFB, LEFTY1, SIM1, PDE5A, P2RY6, NTF3, DAPP1, FBXL3, RPL26, LOC100506469, VASH2, MCMBP, H2AJ, ZNF814, BBOF1, SNORA21,
CLN5, ZNF362, LRRC7, DFFA, ZBTB10, FGFR1, SLC25A2, ZNF322P1, PABPC1P2, CORIN, DYNC2LI1, RNF17, CERNA1, MRE11, TRDMT1, OSGIN2, NEK7, CLEC2B, KRTAP4-2, CARF, LYPLA2P1, IFNA4, PFDN5, ZNF440, PTRH2,
ZNF391, BBS10, SLC25A40, MSTN, SRRD, GPR88, GNRHR, CHAC2, GLB1L, PNO1, KIF1C, FPGT, LRP5L, HMHB1, LAMA4, MUSK, PPFIBP1, CDX1, SAGE1, WNT2, TAGLN, CCL21, SNAPC5, ATG4A, CLSPN,
RAB36, CNGA1, OR2B6, EEA1, IL23A, NPY6RP, HPS1, PIK3C2A, APOL1, IL1RAPL1, FOXJ2, FOXN3, FAM182B, ANGPT1, DIAPH2-AS1, OTUD4, MTMR7, PCDH7, VPS52, MEIS1, H1-6, CSRP1, IL7, NRK, DLGAP1,
MYO1B, APOLD1, PSG2, EFCAB14, CENPL, FLNA, CDY1, KCNS3, LGSN, AFDN-DT, ODAM, GABRP, IL18RAP, ODF1, DAZL, ACRV1, CCDC7, MYO16, CNN1, ACR, ZCWPW1, P2RY13, NOL10, SENP7, FKBP15,
SYT13, PPEF2, ROR2, PARVA, SKA2, UGGT1, REV1, TRAPPC14, TNIP3, CPA2, NUDCD1, ZNF571, CD226, ATF4, LRRIQ1, RPS9, PTGIS, PPEF1, MIS18BP1, MYH8, FZD3, INO80D, YY2, FAXDC2, S1PR1,
MR1, RPL13, CLDN8, DNAAF8, TMOD3, ADAMTS5, TUBGCP5, ACADS, RPRD2, KERA, RFPL3S, ORC5, KCNN1, NMBR, CSTF3, ABCA11P, AIPL1, GAB1, TMEM209, HGF, GABRB2, RPP30, PROP1, NUPR1, OTULINL,
KRT4, ZNF141, TBK1, DLEU2, IFNG, KIAA0894, CSF3, CFAP69, GSN, GDF3, RINT1, MMP16, SMR3B, OCSTAMP, RPL7, TRIM66, MIA2, C7, CLIC2, GAN, FHL5, ZNF234, ZNF665, PDGFC, CHST5,
CHST9, PAPPA, ANKRD13C, CBLN1, YTHDC1, EPYC, ITGAV, SLC13A1, PRLR, PDE11A, UNC45A, MAP2K6, AP5S1, TAF13, SCAND2P, CASP6, DBR1, MRTFA, CHRNA10, PRKAG2, FNDC3A, OPRM1, GREB1, SBF2, TYRP1,
IL21, FRZB, HOXD1, SMG8, SLAMF8, DNMT3B, C8orf44, LYSMD1, SEMA3E, LIMS2, FSCB, ANKMY1, NF2, SPRY1, GRIK1, MXRA8, KSR1, SNX27, MLANA, EPB41L5, MAGEB4, CALML3, AMELX, HSF2, PHF6,
CCN4, ZNF667, IFNAR2, PKD2, OVGP1, BMP15, PAQR5, ZBTB7A, UBE2NL, ZNF552, ZNF675, CRP, TAAR8, B3GALNT1, MTF1, TMEM212, LUM, CDH13, MUC3B, ZNF81, FKBP14, FAM186A, HUS1, WWP1, VHL,
WRN, CUBN, S100A6, SLCO1B3, MRPL50, PLA2G4A, MAGEA11, FLJ21369, NAPEPLD, RAG2, MRPL33, CILK1, TMEM223, EDA, ANKRD31, ID2B, RGS3, TAF6L, ITSN1, TNNT2, IGHV5-78, CEACAM6, PAQR3, HBB, MYO15A,
IGFBP6, ADAMTS1, MAP2K5, GPC5, UGT2B28, URI1, RPE65, HIF3A, SMAD3, PRDM14, NEU3, GABRA4, CPS1, TEF, EIF5A2, BTBD7, ZNF76, ARG1, IKZF2, ZNF442, MMP8, RFPL3, JAK2, KRT1, GREM1,
GID4, CA1, HTR3B, STATH, PCK1, ACKR1, LILRP2, SLC12A2, HAO2, ICOSLG, BPESC1, ESRRG, POU3F2, CTSE, BRIX1, UBR2, CD36, PDE12, RPGRIP1, ZNF225, DYRK3, HAO1, SPACA1, TRIM10, TAFA4,
POU1F1, OXTR, CSF1, VNN1, ABCA5, TGM4, TM4SF20, SLC39A1, ECM2, RIOX2, KIAA0586, SH3PXD2A, MYH4, BARX2, MMP3, ARHGAP18, MCF2L2, C11orf16, NSRP1, SH3TC2, SYNPO2L, RAB3GAP1, PSG4, EYA1, BICRA,
THAP9, CCN1, GFRA1, TMPRSS15, SMAD5, DHRS1, TRIM5, NPPA, IFT81, AOC2, DNAAF5, CEP135, SNRK, ZNF485, CALD1, CTSK, PNPO, TRMT9B, PRDM4, ZNF768, MRPL32, TPTE, KLHL23, SHOX2, MPL,
HOXD13, DNA2, INVS, DCAF13, NABP2, ANO2, OR1J1, PPIL4, JCAD, SPTA1, PAK3, TMT1A, CEP290, MYL9, FAM111B, ANKRD10, ZNF7, CGAS, TM4SF1, FRK, TET3, TMPRSS11D, SNX29P2, GPR20, RFPL1,
DMC1, GCM2, PHLDB2, SIGLEC6, EGF, MORC1, GABPB1, GSK3A, CLDN14, PELI2, DGCR11, PCDHB8, DHRS9, C10orf88, PTHLH, DCAF17, RFTN2, PRKAB2, THRAP3, CALCRL, CASP2, C9orf85, EDIL3, STX19, ZNF142,
HPSE2, AFF2, GNG2, ATG10, SMG1, CMKLR2, SORBS1, PRIM2, MED14, H6PD, LIN28B, TNS1, MTPN, MNS1, SYCE1L, H3C1, PTPN11, SNRNP27, REL, LOC57399, TTI1, ZNF334, LAMB4, CHST4, PGBD2,
CCDC110, RABL3, DLX4, MYO19, LOC100130331, GJA9, TMEM176A, PDCL, SLCO5A1, AIM2, GLI3, AOC3, TRUB1, ADCK2, MMP2, SYNPO2, HTR2C, MID1, SEC14L2, GPR171, C3, GLRA3, LPP, CMAHP, THNSL1,
ADIRF, ZNF700, SIM2, BMP5, COL6A3, EIF2B2, CDHR1, PRKG1, MFAP1, SLCO1B1, SCD5, ZNF135, EEF1AKMT3, PTER, AVPR1B, CDC5L, RSPH4A, MCEMP1, ZNF678, NLGN3, TCP10L3, PPARA, ADAM30, PTPRB, DDX55,
ZNF287, SLC25A16

Low expression (357):
TRAPPC12 SULT1A2 ECHS1 AHSA1 DEPDC5 COX5A DNAJA3 MRPL9 NDUFS3 HSPBP1 EXTL1 CHMP6 NDUFS7 MARS1 MDH2 RAF1 NAT10 MRPL40 UBE2A TADA3 KXD1 PAN2 ANTKMT FDFT1 SERPINA6
G6PD DPM2 THAP4 SCAP PGP GOT2 MESD PSMD2 MRPL18 CCS EBNA1BP2 MLST8 DRAP1 DAZAP1 NARF PCDHA10 HEYL LARP1 UBA1 PEF1 DNAJB2 TMX2 RNPS1 NDUFS8 RNF208
SKIC2 TUBA4A BCS1L RHBDD3 SEC16A SPOUT1 CDC123 CELP USP22 ATG101 PCDHGA9 ST8SIA2 ACKR5 CNTFR MAP2K2 PRDX6 FFAR3 H2AX VCP PLCB3 LMAN2 AATF SDHB COPS3 OR2S2
UBL7 SREBF2 NPEPPS SKIC8 FBXL8 DCXR TUSC2 NDUFV2 UBXN6 RAN UQCRFS1 GLYR1 LSM1 TAS2R1 CHPF2 ENO1 HMGXB3 TALDO1 BABAM1 YTHDF2 CAPZA1 ANAPC5 DRD4 TESK1 SLC27A5
ALDH5A1 IMMT FAM53B WDR59 PHF21A LSM4 FAM90A1 CLN3 GPR173 ENDOG A4GALT PSMB7 IARS1 PGC GPI GUCD1 GNB1L C1QBP DGCR2 INPP5J GNL3 COMMD1 CYC1 ALX3 ACP1
TBP TUFM MEA1 UROS GHITM WASHC3 NELFCD HSPA8 DDX23 SELPLG BTNL2 CLPP AMH NDUFA10 CHCHD5 MRPS35 VTI1B AGPAT5 ARID5A METTL3 RNF126 SNRPF RABEPK CRYAA SH3GL1
MRPL23 PRPF8 LAGE3 BCAP31 POMP MRFAP1L1 GET3 NKAIN1 MTA1 LINC00474 BCL2L12 SELENOT FFAR2 RNF10 HARS1 PIAS3 TRABD ELOVL5 ZBTB48 HSPA9 HGS ATP5MC3 COG7 NDUFB3 CSH1
ZNF282 GMEB1 ARPC5L UBAC1 UFC1 XRCC5 SF1 APH1B SNX17 ZNF446 DDX47 AP3D1 ARFGAP1 TSEN34 ADGRE1 SMPDL3B LRRC3 HOXB8 LRRC47 MTERF4 CIAO2B SLC12A9 APMAP PSMB5 PHACTR4
REG1CP UBOX5 PIGG PSMA2 PRPF31 FXR2 OR10J1 ATAD3A ATP5IF1 KCNG2 CNPY3 RNF4 TECR PI4K2A TPK1 NPPC FOXJ3 RNF114 MAMLD1 PSMD8 KCNQ2 STOML1 WBP1L PSMD9 CYP2F1
ATP6V0C MRPS27 SLC16A8 ARL8B ATP6V0D1 KCNH4 DNMT1 F12 DCAF5 MRPL3 CCT5 STT3B CTLA4 PSORS1C2 CCT3 CKAP5 ABL2 HCRT CCT2 SLURP1 PACSIN2 NDUFC2 RHOT2 KRT75 SPEN
BICDL1 LSS PA2G4 STARD7 OR51E2 CHD5 INTS12 OXT SLIRP RPN1 LIM2 RSPH14 KRT84 ATP5MJ UBE2M CMC2 CTBP1 SNX29 RTN3 VAPA CLIP2 FCGR1BP PCID2 DNAI1 DDT
NCOR2 DNAJC17 EMC6 SF3B2 PITRM1 DUSP21 GNG7 PLPP2 KDM1A IFI27L1 PPP2CA TOM1 NAT14 GMPPB ATP6V0B ADRA1B CCT4 AP2S1 TEX264 THSD4 UBE2I ATP2A1 SLC35A4 PCDHGA10 UBE2R2
HDHD3 NDUFB9 XRCC1 WDR37 NDUFA6 TSPAN3 RAD51C PPFIA1 RNPEP CDC45 COMMD9 RIPK4 REPIN1 PRMT1 CHP2 PALM DGKZ RAI1 UCHL3 RAB7A FOXK2 ZNF324 KIR2DS5 MFN2 EXOSC7
PTGES2 AARS1 DGKQ OSBPL2 ALAS2 SCMH1 SPTLC1 MIEN1 CXCR1 SSBP1 GPR157 UNC50 HYOU1 HAUS7 PITPNA ATP6V1H RAB11A HTR1A DOT1L PTOV1 STK25 WDR7 TRAIP CCNDBP1 CHERP
MRPS34 GPT STX16 BMS1 JOSD1 COASY EAPP
